Organism: Rattus norvegicus
Source: Rat Genome Database disease ontology annotations
Evidence codes: ISO sequence orthology

Genes annotated directly (1):
- Ndufa12 (NADH:ubiquinone oxidoreductase subunit A12): ISO from OMIM; ISO from ClinVar PMID:21617257

Disease: nuclear type mitochondrial complex I deficiency 23
A nuclear type mitochondrial complex I deficiency that has material basis in homozygous or compound heterozygous mutation in the NDUFA12 gene on chromosome 12q22.
Identifier: DOID:0112087
Synonyms: MC1DN23
Parent terms: is a autosomal recessive disease; is a nuclear type mitochondrial complex I deficiency
